microRNA set: EPS8L2
Species: Homo sapiens
Database: miEAA, miRTarBase mature

microRNAs (1):
hsa-miR-34a-5p
